GO term: histone H2B C-terminal K residue ubiquitin ligase activity
Species: Mus musculus
Database: Gene Ontology annotations
Description: Catalysis of the transfer of a ubiquitin molecule to a histone 2B at the conserved C-terminal lysine (K) residue. The last K residue is at position 119 in fission yeast, 123 in budding yeast, and 120 in mammals.
Identifier: GO:0140850
Synonyms: histone H2B conserved C-terminal lysine ubiquitin ligase activity; histone H2B-K120 ubiquitin ligase activity; histone H2BK120 ubiquitin ligase activity; histone ubiquitin ligase activity (H2B-K120 specific)
Parent terms: is a histone H2B ubiquitin ligase activity
Aspect: molecular function
Evidence codes: IEA electronic annotation; IMP mutant phenotype; ISO sequence orthology

Genes annotated directly (1):
- Rnf20 (ring finger protein 20): enables, IMP PMID:22252316; IEA; ISO
